Set: seminal vesicle
Species: Homo sapiens
Database: Harmonizome dataset TISSUES Experimental Tissue Protein Expression Evidence Scores
Description: Either of a pair of glandular pouches that lie one on either side of the male reproductive tract and in the human male secrete a sugar- and protein-containing fluid into the ejaculatory duct. (BRENDA Tissue and Enzyme Source Ontology, BTO_0001234)
Set type: tissue
Association: protein-tissue associations by integrating evidence from experimental studies
Measurement: association by data aggregation

Genes (49):
TOMM20, NPM1, NUCLEOLIN, FUS, MYO5B, GCDH, SLMAP, RAMAC, PDZD9, HEXIM1, ALYREF, SCAF8, ENAH, TRAP1, FKBP8, C1GALT1, HSPA9, OAT, HNRNPA2B1, SF3A1, RPL10, CDK9, TENT4A, SRSF6, NDUFA8,
PPP1R8, MDM2, HNRNPM, HNRNPK, KIAA0753, DNPEP, COPS5, MAP7, GOLGB1, HNRNPL, PIP, HNRNPC, LMNA, KRT5, SORD, CD38, ANXA9, H3-4, ERP29, KARS1, CMTM2, KRT19, ME2, ISYNA1
